# PMC7673140-41467 2020 19575 MOESM4 ESM.xlsx-Data S1d-List Of 2302 Of Genes Differentially Regulated By SOX2 FDR 0 1 SOX2

Organism: Homo sapiens
Source: Enrichr library Rummagene transcription factors
Set type: gene sets mined from supplementary tables of open-access papers
Resource: https://rummagene.com/

Genes (1592):
AARD, AASS, ABCA7, ABCB6, ABCC6, ABCC8, ABHD12, ABHD2, ABHD5, ABTB1, ABTB2, ACACB, ACAD11, ACADVL, ACKR4, ACP3, ACSF2, ACSS3, ACTL6B, ACTN2, ACVR1C, ADAM21, ADAMTS10, ADAMTS13, ADAMTS17,
ADAMTS4, ADAMTS5, ADAMTS7, ADAMTS8, ADAMTS9, ADAMTSL5, ADCY6, ADGRB2, ADGRE2, ADGRE5, ADGRG6, ADGRL3, ADRM1, ADSS1, AFAP1L1, AFAP1L2, AFF1, AFF3, AFMID, AGAP1, AGPAT4, AHI1, AHNAK2, AJUBA, AKR7A2,
AKR7A3, AKR7L, AKTIP, ALDH1A2, ALDH1A3, ALDH1L1, ALDH4A1, ALDOC, ALG2, ALOX12, ALPK1, ALS2, ALX4, AMDHD1, AMIGO1, AMOT, ANG, ANKDD1A, ANKRD27, ANKRD34B, ANP32B, ANXA9, AP1S3, AP3B2, AP4S1,
APH1B, APOBEC3B, APOBEC3D, APOBEC3F, APOBEC3G, APOBEC3H, APOE, AQP3, AQP4, AR, ARAP3, ARB2A, ARF3, ARHGAP30, ARHGAP31, ARHGAP8, ARHGEF17, ARHGEF25, ARHGEF28, ARHGEF37, ARHGEF40, ARL15, ARL5A, ARL5C, ARL8B,
ARMCX4, ARSB, AS3MT, ASF1A, ASGR1, ASPHD1, ATAD3A, ATAD3B, ATAD3C, ATF5, ATG14, ATG9B, ATL1, ATM, ATMIN, ATOSB, ATP11C, ATP12A, ATP1A3, ATP2A3, ATP2B4, ATP6V0B, ATP6V0C, ATP6V0D1, ATP6V0E1,
ATP6V1C1, ATP6V1G2, ATP8B3, ATXN7L3B, AVEN, AZIN2, B3GAT1, B4GALNT4, BAHD1, BASP1, BATF2, BBX, BCAR3, BCAT1, BCL11B, BCL3, BCO2, BCORL1, BEX1, BEX2, BGN, BICD2, BICDL1, BLTP1, BMP8A,
BMP8B, BMPR2, BORCS7, BRI3BP, BRME1, BRMS1, BRSK1, BSN, BTBD6, BTN2A1, BTN2A2, BTN2A3P, BUB1B, C1QTNF1, C1QTNF6, C1R, C1RL, C4A, C4B, C4B_2, C8orf44-SGK3, CA14, CA7, CA8, CABP1,
CACNA1B, CACNA1G, CACNB2, CACNB3, CACNB4, CACNG8, CALCRL, CALD1, CALHM5, CALML4, CAMK1D, CAMK2N2, CARD6, CARF, CARMIL2, CARMIL3, CARNMT1, CASD1, CASP8AP2, CAST, CATSPERE, CATSPERG, CAV1, CBFB, CBL,
CBLN1, CCBE1, CCDC125, CCDC136, CCDC146, CCDC150, CCDC160, CCDC170, CCDC180, CCDC191, CCDC24, CCDC28B, CCDC40, CCDC57, CCDC62, CCDC68, CCDC80, CCDC88B, CCND1, CCND2, CCNJL, CCSAP, CD109, CD164, CD1D,
CD34, CD46, CDA, CDC23, CDC42BPG, CDC42SE2, CDCA7, CDH10, CDH3, CDHR2, CDIN1, CDK10, CDK11A, CDK11B, CDK18, CDK20, CDK3, CDK5R1, CDK5R2, CDKL2, CDKN1A, CDKN1C, CDKN2A, CDKN2B, CDS2,
CEBPD, CELSR3, CENPE, CEP152, CEP19, CEP290, CEPT1, CERK, CETN3, CFAP184, CFAP206, CFAP221, CFAP43, CFAP77, CFI, CGGBP1, CGN, CGNL1, CHGB, CHKB, CHMP2A, CHPF, CHRM3, CHRNA10, CHRNB1,
CHRNB2, CHRNB4, CLCNKA, CLCNKB, CLEC2D, CLIP2, CLN6, CLSTN3, CLTRN, CMAS, CMPK1, CMTM1, CNFN, CNIH2, CNPY4, CNRIP1, CNTN1, CNTRL, COL11A2, COL14A1, COL23A1, COL24A1, COL4A2, COL4A4, COL4A5,
COL5A1, COL6A1, COL6A2, COL7A1, COL9A2, COL9A3, COMP, COQ10A, CORO1A, COX20, CP, CPAP, CPEB1, CPEB3, CPLANE1, CPLX1, CPNE2, CRACD, CRAT, CREB5, CREBL2, CREG2, CRELD1, CRHR1, CRLF3,
CRMP1, CRY2, CRYBG1, CRYM, CSAD, CSDC2, CSF2RA, CSPG4, CSTPP1, CTC1, CTDSPL, CTF1, CTIF, CTNS, CTSA, CTXN1, CUEDC2, CUL7, CUL9, CUX2, CYB5R4, CYGB, CYP1B1, CYP26B1, CYP27A1,
CYP2J2, CYP4F22, DACT3, DAZAP2, DBI, DCAF4, DCAF4L1, DCAF4L2, DCDC2B, DCHS2, DDAH1, DDB2, DDN, DDX39A, DDX60, DEF6, DENND1C, DENND5B, DENND6B, DEPDC1, DFFA, DGKA, DGKH, DHRS2, DHTKD1,
DHX9, DICER1, DIO3, DISC1, DISP2, DKK3, DLG2, DLG3, DLG4, DLX3, DLX4, DMBX1, DNAH6, DNAH7, DNAI3, DNAI4, DNAI7, DNAJA4, DNAJB4, DNAJB9, DNAJC22, DNAJC28, DNASE1L1, DNASE1L2, DNHD1,
DOCK3, DOCK4, DOK3, DOK7, DOP1B, DPP9, DPYSL2, DRC10, DRC12, DTWD2, DUSP15, DYNC1I1, DYNC2LI1, DYNLL2, DYSF, DZANK1, DZIP1, E2F2, EBF2, EBF4, ECE2, ECM1, EDA, EDA2R, EDIL3,
EFEMP1, EFNA1, EGFL8, EGR1, EHBP1L1, EIF4A2, EIF4G2, ELK1, ELOVL7, EMC10, EML3, EML6, EMSY, EN2, ENO2, ENPP2, ENTPD7, EPCAM, EPDR1, EPHA3, EPHA6, EPOR, EPS8L1, EPSTI1, ERBB3,
ERBB4, ERICH2, ERICH5, ERN1, ERO1B, ESRRG, ETV4, EVA1A, EVI5L, EXOSC6, EYA1, EZH1, F11R, F12, F3, FAABTP, FAAH, FAIM, FAM114A1, FAM120B, FAM131A, FAM131B, FAM13B, FAM13C, FAM161A,
FAM184B, FAM216A, FAM220A, FAM220BP, FAM228B, FAM229A, FAM43B, FAM81A, FAT4, FAXDC2, FBF1, FBLL1, FBLN2, FBN2, FBXL13, FBXL14, FBXL16, FBXL3, FBXO2, FBXO27, FBXO8, FCHO1, FCHSD1, FCRLB, FEM1A,
FGD3, FGF11, FGF13, FGF9, FGFR2, FHAD1, FHDC1, FILIP1, FLOT1, FLRT1, FLRT3, FLT1, FLT3LG, FNDC5, FREM2, FRK, FRMD4B, FRMPD1, FRMPD3, FRRS1L, FRS3, FSD1, FUBP1, FUS, FXYD6,
FXYD6P3, FYCO1, GABARAPL1, GABARAPL3, GADD45B, GAL3ST4, GALE, GALNT13, GALNT14, GALNT5, GALT, GAMT, GAPDH, GARNL3, GATA5, GBE1, GCA, GCH1, GCLM, GDAP1, GEM, GET3, GFRA1, GGT1, GGT2P,
GGT3P, GGTLC1, GGTLC2, GGTLC3, GIPC3, GLT8D2, GLUL, GMIP, GMPR, GNAT2, GNE, GNG2, GNGT1, GNS, GOLGA4, GOLGA7B, GOLGB1, GPALPP1, GPAT2, GPATCH2L, GPC1, GPI, GPR146, GPR85, GPRIN1,
GPSM1, GPSM3, GRAMD1A, GRB10, GRIN1, GRIN2D, GRK5, GSDME, GSN, GSTM1, GSTM2, GSTM5, GSTO2, GTF2IRD1, GTPBP2, GUCY1B1, GXYLT2, H2AC4, H2AC8, H2BC11, H2BC13, H2BC5, H3-3A, H3-5, H4C1,
H4C11, H4C12, H4C13, H4C14, H4C15, H4C16, H4C2, H4C3, H4C4, H4C5, H4C6, H4C8, H4C9, HACD1, HAND2, HAS2, HBA1, HBA2, HCAR1, HCN2, HDAC10, HECTD2, HELZ2, HEMK2, HGH1,
HID1, HIGD1B, HLA-DMA, HLA-DMB, HLA-DQB1, HLA-DQB2, HLA-DRB1, HLA-DRB3, HLA-DRB4, HLA-DRB5, HLF, HMBOX1, HMCN1, HMG20A, HMGCLL1, HMGN2, HNF4G, HNRNPA0, HNRNPM, HOGA1, HOMER1, HOOK2, HOXA10, HOXA9, HOXC4,
HOXD11, HPCA, HPCAL4, HPSE, HRAS, HSD11B2, HSD17B14, HSPA2, HSPA8, HSPH1, HTR2C, HUNK, HVCN1, HYLS1, ICA1, ICMT, ID1, ID3, IDH2, IDUA, IER3, IFI27, IFI27L1, IFI27L2, IFI35,
IFI44L, IFIH1, IFITM2, IFITM3, IFT140, IGFBP4, IGFBP5, IGFBP6, IGIP, IGSF1, IGSF10, IKBKB, IKZF2, IL10RA, IL11RA, IL17RC, IL17RD, IL9R, INA, INAVA, INCA1, ING3, INSYN2A, IPO4, IQANK1,
IQCH, IQUB, IRAK1, IRF8, IRF9, ISG15, ISOC2, ISYNA1, ITGA1, ITGA8, ITGB1BP2, ITM2A, ITPR1, ITPRIPL1, JADE2, JAKMIP3, JCAD, JDP2, JMJD7-PLA2G4B, JOSD2, JPH3, KATNB1, KCNAB3, KCNB1, KCNB2,
KCNC1, KCNIP3, KCNIP4, KCNJ2, KCNMB3, KCNN1, KCNN3, KCNQ2, KCNT2, KCNV1, KCTD18, KDM3A, KHDC4, KIAA0040, KIAA0408, KIAA1217, KIAA2012, KIF12, KIF17, KIF21B, KLB, KLC4, KLF15, KLHL27, KLHL42,
KNDC1, KNTC1, KPNA4, L1CAM, LAMA2, LAMA4, LATS2, LCP1, LDAF1, LDHD, LENG8, LETM2, LHPP, LHX9, LIMA1, LIMS2, LINC02210-CRHR1, LINGO3, LMAN1, LMBR1L, LMNTD2, LMOD1, LMTK1, LMTK3, LOXL3,
LPAR2, LPGAT1, LRP1, LRP3, LRRC23, LRRC32, LRRC4, LRRC7, LRRC73, LRRC8E, LRRC9, LRRIQ1, LRRK1, LRRTM4, LRSAM1, LTBP3, LTBP4, LTK, LY6G5C, LYNX1, LYNX1-SLURP2, LYRM7, LYSMD2, LZTR1, LZTS3,
MACROD1, MACROH2A2, MAF, MAFG, MAGED2, MAML2, MAMSTR, MANEAL, MAOA, MAOB, MAP3K21, MAP3K8, MAP4K1, MAP4K2, MAP7, MAP7D2, MAPK1, MAPK10, MAPK11, MAPK8IP1, MAPK8IP2, MAPK8IP3, MARVELD3, MATN1, MBOAT1,
MCCC1, MCF2L, MDM4, MEAK7, MEIOSIN, MEOX1, METAP2, METTL2A, METTL2B, MFSD11, MGARP, MGAT5B, MIB1, MICAL2, MICALL2, MIDN, MIGA1, MIGA2, MKI67, MLLT11, MLLT3, MME, MMP2, MMP24, MNMIP1,
MPHOSPH9, MPZL1, MR1, MRPL1, MSN, MSRA, MSRB3, MST1, MST1L, MT1X, MT2A, MTCL1, MTCL2, MTCL3, MTERF1, MTHFD1L, MTHFS, MTMR14, MTMR2, MTMR7, MUC1, MUC3A, MUC3B, MYH3, MYO5C,
MYO6, MYORG, MYRF, N4BP2L1, NAA80, NAB2, NACC2, NAGA, NALF2, NAPSA, NBEAL2, NCAN, NDRG4, NECAP1, NECTIN1, NEK10, NELL2, NEMP2, NETO2, NFASC, NFIC, NGFR, NIBAN1, NICN1, NINL,
NKAIN1, NKX2-1, NKX2-2, NKX2-3, NLGN3, NLRP1, NME4, NMU, NOC4L, NOD2, NOG, NOL3, NOS3, NOTCH2, NOTCH3, NPHP1, NPHP3, NR4A1, NR5A2, NREP, NRG4, NRL, NRM, NRXN3, NSL1,
NT5C1A, NT5C2, NTNG2, NTRK2, NUAK2, NUDT4, NUMBL, NUP210, NYAP1, NYNRIN, OBSCN, OCEL1, OFD1, OLFML2B, OPHN1, OPRL1, OPTN, ORAI3, ORC5, OSBPL5, OSBPL7, OSGIN1, OSTM1, P3H2, PABPN1L,
PACSIN1, PADI2, PAK3, PALM, PALM3, PALMD, PANX2, PAOX, PAPLN, PARD6A, PARP16, PARP9, PARVA, PARVB, PATJ, PAX2, PAX5, PBX4, PCBD2, PCCA, PCDHB5, PCSK4, PCYOX1L, PCYT1B, PDCD4,
PDCD7, PDE12, PDE4D, PDE5A, PDE9A, PDX1, PDZD2, PDZD4, PDZD7, PDZRN3, PER2, PER3, PEX1, PFKFB4, PGBD5, PGGT1B, PGM5, PGR, PHETA1, PHF1, PHF21A, PHF7, PHOSPHO1, PHYH, PIANP,
PIDD1, PIERCE2, PIGZ, PIK3CD, PIK3R3, PIK3R5, PIM3, PIP5K1A, PITPNM1, PKD2, PKD2L2, PKDREJ, PKNOX1, PKNOX2, PLA2G4B, PLAT, PLCB1, PLCB2, PLCD1, PLCXD1, PLD2, PLEKHA2, PLEKHA4, PLEKHA6, PLEKHB1,
PLEKHG2, PLEKHG4, PLEKHG5, PLIN1, PLPP4, PLPP7, PLPPR3, PLPPR4, PLSCR4, PLTP, PMEPA1, PMM1, PMS1, PNMA1, POLE4, POMK, POP1, POU6F1, PPARGC1A, PPEF1, PPFIBP2, PPM1E, PPM1K, PPM1M, PPP1R14C,
PPP1R16B, PPP1R3G, PPP1R8, PPP2R3B, PPP2R5B, PPP6R1, PPT2, PRAF2, PRDM6, PREPL, PRKAR1B, PRKAR2B, PRKCG, PRKCI, PRKG2, PRKN, PRODH, PROS1, PROX1, PRPH, PRR13, PRR14L, PRR29, PRR36, PRRG2,
PRSS16, PRSS35, PRSS53, PRTG, PRUNE1, PRUNE2, PRX, PSD, PSKH1, PTGER2, PTGES3L, PTGS2, PTHLH, PTP4A3, PTPN14, PTPN6, PTPRB, PTPRD, PTPRE, PTPRN2, PURG, PXDN, PYROXD2, QARS1, QPCT,
QPRT, QRICH2, R3HDM2, RAB10, RAB11FIP1, RAB11FIP4, RAB13, RAB15, RAB27B, RAB29, RAB2B, RAB31, RAB39A, RAB5B, RABGAP1L, RAET1E, RAET1G, RAET1L, RAG1, RARG, RASA2, RASA4, RASA4B, RASD2, RASGRP3,
RASIP1, RASL10A, RASL11A, RASSF2, RASSF9, RBFOX2, RBM11, RBM20, RBM38, RBM47, RBP1, RCN1, REEP2, REEP6, REPS2, RETREG2, RFC1, RFK, RFTN2, RGCC, RGL2, RGMA, RGS14, RGS2, RGS3,
RGS7, RGS9, RGS9BP, RHBDF2, RHOF, RILPL1, RIPK4, RIPOR2, RIPPLY3, RNASE4, RND2, RNF130, RNF213, RNF214, RNF39, RNF44, RORB, RPRM, RPS17, RPS6KA4, RRAGC, RRAS, RRP12, RRP9, RSAD1,
RTBDN, RUNDC3A, RUNDC3B, RUNX1T1, RUNX2, RWDD2B, RXRA, RXRG, SACK1D, SAMHD1, SAPCD2, SARDH, SARM1, SARS1, SATL1, SBK1, SCAMP1, SCG3, SCIMP, SCN4A, SCN4B, SCN8A, SCN9A, SDCBP, SDSL,
SEC11C, SEC14L2, SEC61A1, SEC62, SELENOO, SEMA3B, SEMA3G, SEMA4G, SEMA6C, SEMA6D, SENP7, SERF1A, SERF1B, SERINC1, SERPINB1, SERPINE3, SERPING1, SERPINI1, SERTAD2, SESN2, SFI1, SFPQ, SFRP1, SFXN1, SFXN3,
SGK3, SGMS2, SGPL1, SGSM2, SGSM3, SH2D5, SH3GL2, SH3RF2, SH3YL1, SHANK1, SHFL, SHOX2, SHTN1, SIPA1, SIRT4, SIX5, SLC12A4, SLC16A5, SLC16A8, SLC17A7, SLC1A1, SLC20A2, SLC22A17, SLC25A1, SLC25A13,
SLC25A16, SLC25A18, SLC25A38, SLC25A42, SLC25A44, SLC26A2, SLC26A6, SLC27A1, SLC27A4, SLC27A6, SLC29A4, SLC2A10, SLC2A12, SLC2A14, SLC2A3, SLC30A3, SLC30A4, SLC35B2, SLC35D3, SLC35E3, SLC37A2, SLC38A10, SLC38A12, SLC38A3, SLC38A7,
SLC39A3, SLC39A6, SLC3A2, SLC43A2, SLC44A2, SLC44A3, SLC47A1, SLC47A2, SLC49A3, SLC4A9, SLC5A5, SLC67A1, SLC6A16, SLC7A10, SLC7A5, SLC7A7, SLC8A1, SLC8A2, SLC9A5, SLC9A9, SLCO1A2, SLFN5, SLIT2, SLITRK1, SLITRK3,
SLX1A, SLX1B, SMARCA1, SMIM1, SMIM10, SMIM10L1, SMIM10L2A, SMIM10L2B, SMIM13, SMIM14, SMIM3, SMOC1, SMPD3, SNRNP48, SNTB1, SOX18, SOX2, SOX4, SP110, SP6, SPATA18, SPATA6, SPEG, SPINK5, SPINT1,
SPNS1, SPOCK1, SPR, SPRING1, SPRYD3, SPSB1, SPSB2, SPSB4, SRF, SRM, SRRM3, SRSF1, SRSF2, SSH3, ST3GAL3, ST6GALNAC2, ST6GALNAC3, STAC2, STAG3, STARD8, STARD9, STAT2, STAT6, STEEP1, STMN3,
STON2, STUM, STXBP1, STXBP5L, STYK1, STYXL1, SUGCT, SULT1A1, SULT1A2, SULT1A3, SULT1A4, SULT2A1, SV2A, SWSAP1, SWT1, SYBU, SYCP2, SYNE1, SYNE2, SYNE3, SYNGAP1, SYNGR3, SYP, SYT13, SYT15,
SYT15B, SYT16, SYT17, SYT6, SYT7, SYTL2, SYTL3, SYTL4, TAB3, TAF13, TAF2, TARBP1, TATDN2, TBC1D2, TBC1D5, TBC1D8B, TBXA2R, TCAF2, TCAF2C, TCF7, TCF7L1, TCIRG1, TCN2, TDRD12, TDRD6,
TDRP, TECTA, TEP1, TERT, TESMIN, TEX261, TFAP2A, TFCP2L1, TFEB, TGFA, TGFBRAP1, THBS3, THBS4, THOC2, THSD1, TIAM1, TICAM1, TIFA, TIMM10, TIPE1, TLCD2, TLCD3B, TLN2, TLR5, TLR6,
TMC3, TMEM102, TMEM120B, TMEM121B, TMEM145, TMEM163, TMEM170B, TMEM178B, TMEM182, TMEM191B, TMEM191C, TMEM198, TMEM201, TMEM221, TMEM35A, TMEM38A, TMEM44, TMEM52, TMEM54, TMEM59L, TMEM64, TMEM67, TMEM86A, TMEM92, TMIE,
TMOD2, TMPPE, TMPRSS9, TMTC1, TMX3, TNFRSF13C, TNFRSF19, TNFRSF25, TNIK, TNK2, TNNT1, TOMM34, TOMM40, TOX, TOX2, TP53INP2, TPM2, TPPP3, TPRG1L, TPRN, TRAF1, TRAF3IP2, TRIM34, TRIM46, TRIM47,
TRMO, TRMT11, TRO, TRPA1, TRPC1, TRPM6, TRPT1, TSKS, TSLIG3C, TSLP, TSPYL2, TSSK3, TSSK6, TTC13, TTC23L, TTLL1, TTLL11, TTLL12, TTLL7, TTPA, TUBB2B, TUBB4A, TUBGCP6, TULP2, TVP23B,
TVP23C, TVP23C-CDRT4, TWF1, TXLNB, TXNRD1, UACA, UBE2L6, UBIAD1, UBP1, UCN, ULK2, UNC5A, UNC5B, UNC5C, UPK1B, USH1C, USP21, USP35, USPL1, UTF1, UTRN, UTS2, UVRAG, VAMP1, VAMP4,
VANGL2, VAV1, VDR, VEGFB, VGF, VGLL3, VMA12, VPS13C, VPS33A, VSIG10, VSTM2L, VSTM4, VWA5B2, WASF2, WASF3, WDR11, WDR27, WDR59, WDR81, WDR83OS, WDR88, WDR90, WHRN, WIPI1, WTIP,
XK, XKR7, XXYLT1, YIPF7, YPEL5, YRDC, YWHAB, YWHAZ, YY2, ZBBX, ZBED3, ZBTB3, ZBTB47, ZBTB7B, ZCCHC12, ZCCHC18, ZDBF2, ZDHHC1, ZDHHC14, ZDHHC16, ZDHHC18, ZDHHC4, ZDHHC8, ZFP36, ZFP37,
ZFX, ZGRF1, ZIC1, ZIC2, ZMYM2, ZMYND10, ZNF268, ZNF385B, ZNF431, ZNF438, ZNF467, ZNF484, ZNF536, ZNF582, ZNF583, ZNF804A, ZNF846

Study: PMC7673140
